GO term: neuropeptide Y receptor binding
Species: Sus scrofa
Database: Gene Ontology annotations
Description: Binding to a neuropeptide Y receptor.
Identifier: GO:0031841
Synonyms: NPY receptor binding
Parent terms: is a neuropeptide receptor binding
Aspect: molecular function
Evidence codes: IBA biological aspect of ancestor; IMP mutant phenotype

Genes annotated directly (3):
- NPY (neuropeptide Y): enables, IBA
- PPY (pancreatic polypeptide): enables, IBA
- PYY (peptide YY): enables, IMP PMID:12732336; IBA
